Structure: premigratory trunk neural crest
Species: Danio rerio
Database: Alliance of Genome Resources curated wild-type expression
Description: Premigratory trunk neural crest population that develops from the neural plate border. The cells of this group will undergo epithelial to mesenchymal transition and delaminate to produce the migratory trunk neural crest.
Identifier: ZFA:0007092
Parent terms: is a trunk neural crest; is a premigratory neural crest
Aspect: zebrafish anatomy

Genes expressed here (2):
- gbx2 (gastrulation brain homeobox 2): (Segmentation:14-19 somites, RNA in situ) PMID:29787751
- foxd3 (forkhead box D3): (Segmentation:14-19 somites, RNA in situ) PMID:29787751
